OVOL2 (ovo like zinc finger 2)
Homo sapiens, ChEA3 tissue library, endocrine glands

Content: genes co-expressed with the factor in samples of this tissue

Co-expressed genes (300):
MFSD6L ZNF853 ELMO3 ENPP5 MYH14 RPS6KA2 ERBB2 TMEM125 JUP SACK1H LPAR2 CDS1 GGT7 PRSS8 KLF13 KDF1 BCR POU2AF3 ESRP2 CDC50B SCNN1B ABCA3 RAB25 AP1M2 RAB11B
CLDN7 CAMSAP3 NUDT8 CLDN4 CNKSR1 CLDN3 ARHGEF16 TXNDC11 F11R TMEM238 TJP3 ZBTB42 ABHD12 BMF SH3BGRL2 PPARD CAPN1 GAL3ST3 CYP39A1 ANXA9 MYO5B PKP4 FSCN2 P2RY2 ST6GALNAC2
SSH3 BCAM CMTM4 PLXNB1 GRIK5 C1orf210 AGAP3 VSIG2 ZNF311 IGSF8 MMP15 ISM1 CRTC1 CDC42BPG EFCC1 EPCAM SORT1 FAAH SPINT2 GGTLC3 ESAM EPS8L1 PDGFRL LSR PEF1
SLC48A1 SLC25A23 CLIC3 NDFIP1 TMC4 RP4-669L17.8 INPP5K FOLR1 ZBED2 ECI1 PPP1R14C TMEM129 KRT18 ATOH8 METRNL EMC10 CELSR2 SPRYD3 KRTCAP3 GNL1 WFDC2 LRPAP1 SLC66A2 RP11-402P6.12 PRKCZ
SNTA1 TMEM141 ST14 GRHL2 ORMDL3 S100A14 SIGIRR LRP5 APMAP EVPL LDHD ACE2 CRB3 WWOX PGAP3 DNAJB2 TNRC18 ZER1 PRKX FOXE1 RBPMS EFEMP2 PPM1J LLGL2 TMEM50B
SHMT1 ID1 ARHGEF5 BICDL2 TTC9 ALKAL1 DDAH2 ZNF865 AC078899.1 PATZ1 ESRP1 SNX1 HID1 HIRA LRRN1 ZFP36L2 DDR1 ZBTB4 KRT8 SMAD6 TMBIM1 GPRIN2 LTBP4 CYGB WDR86
BMP7 PIP5K1C PRSS16 ADGRL1 CCNO STX12 RORC SEMA4A NEBL TSKU CCNI IFT140 OLFML2A FOXP4 FUCA1 HNRNPUL2 AKAP1 FMOD RP11-1275J23.3 GHDC PTPN21 ARHGEF35 GALNT18 SLC38A10 TSHR
TOM1L2 ABC13-47488600E17.1 DLX3 LMTK3 ZNF209P TNK1 PRDM16 VANGL2 TSPAN1 STXBP2 PARD6G PICK1 NYNRIN CBX7 ARRDC2 PRDM11 GUCY2D PPL ID4 CIMAP3 LBH TLE2 TMEM9B PCDH1 NMNAT3
GPX3 SYNDIG1 TBX1 CTAGE4 DAB2IP IL1RN OSBPL7 PPFIBP2 FBXW4 FBXL16 CYP2D6 PODXL KIF12 SALL1 STXBP6 CHPF RUSF1 LLNLF-173C4.1 MAL INPP5J SLC22A17 CDH1 ZNF524 TPD52 RNF38
PKP3 RAI1 PRR15L ADGRG1 TRIB1 SLC20A2 PNMA6A RECQL5 ABCA2 DLG3 NFKBIL1 EIF4E3 DGKQ MBTPS1 FRS3 B3GNT9 RBBP9 PDIA3 SOWAHA RIPK4 PLAAT3 DTNB ARHGAP6 RPL22 TMT1A
KDM4B FURIN CSNK1D ANTKMT CLDN23 DGCR2 ZNF750 GGT1 SFTPD DYNC2I2 ASMTL LRIG1 PERP FHDC1 GRID1 PFKL TM9SF2 PRAG1 ZC3H7B SLIT3 AHCYL2 SDC2 AGER CDC42EP5 MAGEE2
NOP53 SCNN1A WBP1L KRT19 C9orf50 SPINT1 PTP4A2P2 MTARC2 S100A1 DOK7 XPC ARVCF SACK1F NKX2-1 LTBP3 TICAM1 ECRG4 TLE5 C16orf89 N4BP3 XXCOS-LUCA11.5 RAI2 RNF187 RTP3 ARHGEF17
